# hyperosmotic stress resistance: decreased (choline | sodium chloride)

Organism: Saccharomyces cerevisiae S288C
Source: Saccharomyces Genome Database phenotype annotations

Genes whose perturbation gives this phenotype (1):
- HNM1 (Hnm1p): null, classical genetics PMID:16487344

Parent terms: is a hyperosmotic stress resistance: decreased
